microRNA set: regulation of cardiac muscle hypertrophy
Species: Homo sapiens
Database: miEAA, miRPathDB GO Biological process mature

microRNAs (26):
- hsa-miR-34c-5p
- hsa-miR-199a-3p
- hsa-miR-574-3p
- hsa-miR-200c-3p
- hsa-miR-145-5p
- hsa-let-7c-3p
- hsa-miR-21-5p
- hsa-miR-34a-5p
- hsa-miR-301b-3p
- hsa-miR-130b-3p
- hsa-miR-223-3p
- hsa-miR-135a-5p
- hsa-miR-4295
- hsa-miR-19b-3p
- hsa-miR-130a-3p
- hsa-miR-454-3p
- hsa-miR-19a-3p
- hsa-miR-3666
- hsa-miR-199a-5p
- hsa-miR-193b-3p
- hsa-miR-448
- hsa-miR-301a-3p
- hsa-miR-200b-3p
- hsa-miR-144-5p
- hsa-miR-9-5p
- hsa-miR-1-3p
